Organism: Bos taurus
Source: Gene Ontology annotations
Aspect: biological process
Evidence codes: IEA electronic annotation

Genes annotated directly (2):
- NR5A1 (nuclear receptor subfamily 5 group A member 1): involved in, IEA
- ZFPM2 (zinc finger protein, FOG family member 2): involved in, IEA

GO term: negative regulation of female gonad development
Any process that stops, prevents, or reduces the frequency, rate or extent of female gonad development.
Identifier: GO:2000195
Synonyms: negative regulation of ovarian development; negative regulation of ovary development
Parent terms: is a negative regulation of gonad development; is a regulation of female gonad development
Regulates: negatively regulates female gonad development
